MMV000448
Homo sapiens, Probes & Drugs

Targets (9):
- POLB (DNA polymerase beta): biochemical pActivity 5.65
- LMGT2: biochemical pActivity 5.65
- RAD52 (RAD52 DNA repair protein): biochemical pActivity 6.57
- APOBEC3A (apolipoprotein B mRNA editing enzyme catalytic subunit 3A): biochemical pActivity 4.75
- RORC (RAR related orphan receptor C): biochemical pActivity 4.95
- HT1: biochemical pActivity 6.08
- KMT2A (lysine methyltransferase 2A): biochemical pActivity 4.05
- APOBEC3G (apolipoprotein B mRNA editing enzyme catalytic subunit 3G): biochemical pActivity 4.24
- SLC2A1 (solute carrier family 2 member 1): biochemical pActivity 5.81
